# abolished cellular process

Organism: Schizosaccharomyces pombe
Source: PomBase single-locus phenotype annotations

A phenotype in which a specific cellular process does not occur.

Genes whose perturbation gives this phenotype (1):
- ste4 (MAPK cascade adaptor protein Ste4): ste4delta (deletion, Other) PMID:41844616

Further genes annotated to more specific terms (5):
arc1 cka1 css1 orb6 scd1

Identifier: FYPO:0005449
Synonyms: cellular process abolished
Parent terms: is a abnormal cellular process; is a abolished biological process
Child terms with annotated genes: abolished polar cell growth (5)
